Organism: Arabidopsis thaliana
Source: Plant Cistrome DAP-seq (O'Malley et al. 2016)
Assay: DAP-seq on native, methylated leaf genomic DNA
Peaks: 1018
Target rule: peak summit from 1,000 bp upstream to 200 bp downstream of the gene start

Genes with a peak near their start (427):
A/N-InvB, AAPT1, ABCB23, ABCG17, ABCG7, ABIL1, ABR1, ACS11, AHL18, AIB, ALD1, AOC2, AOC3, ARF16, ASG2, ASL1, AT1G01500, AT1G02210, AT1G02660, AT1G02670, AT1G03610, AT1G03740, AT1G05835, AT1G06923, AT1G09665,
AT1G09750, AT1G11470, AT1G11480, AT1G12120, AT1G12130, AT1G12250, AT1G12630, AT1G14330, AT1G14755, AT1G14940, AT1G14950, AT1G14970, AT1G15770, AT1G16022, AT1G18735, AT1G19320, AT1G19490, AT1G19660, AT1G21670, AT1G21975, AT1G24060, AT1G24320, AT1G24330, AT1G26450, AT1G26795,
AT1G26930, AT1G27700, AT1G27710, AT1G29785, AT1G29790, AT1G46696, AT1G47970, AT1G50050, AT1G50060, AT1G51400, AT1G53100, AT1G53110, AT1G53542, AT1G55175, AT1G58220, AT1G59860, AT1G60460, AT1G62220, AT1G62863, AT1G63720, AT1G64140, AT1G64142, AT1G64150, AT1G65570, AT1G65920,
AT1G67300, AT1G68110, AT1G69330, AT1G69340, AT1G69570, AT1G71080, AT1G71090, AT1G72020, AT1G72030, AT1G74290, AT1G74450, AT1G75050, AT1G75060, AT1G75070, AT1G76220, AT1G76240, AT1G78030, AT1G79630, AT2G01023, AT2G05786, AT2G05790, AT2G08986, AT2G14850, AT2G16230, AT2G16240,
AT2G16245, AT2G17350, AT2G17360, AT2G20870, AT2G22320, AT2G23100, AT2G23110, AT2G29510, AT2G29654, AT2G29660, AT2G34186, AT2G34190, AT2G35208, AT2G35820, AT2G37030, AT2G38660, AT2G38820, AT2G38970, AT2G41312, AT2G41400, AT2G41710, AT2G42560, AT2G42920, AT2G42940, AT2G42950,
AT2G42970, AT2G42975, AT2G43140, AT2G44400, AT2G45434, AT2G45685, AT2G46535, AT2G46580, AT2G47350, AT3G03620, AT3G03626, AT3G04640, AT3G05510, AT3G05770, AT3G06750, AT3G06760, AT3G06895, AT3G07250, AT3G08636, AT3G08640, AT3G09570, AT3G11150, AT3G11770, AT3G13180, AT3G13510,
AT3G14172, AT3G14890, AT3G15220, AT3G15240, AT3G16010, AT3G16350, AT3G18210, AT3G18215, AT3G18880, AT3G20430, AT3G21600, AT3G23040, AT3G27416, AT3G27420, AT3G27968, AT3G27970, AT3G45230, AT3G48070, AT3G48230, AT3G49307, AT3G49810, AT3G50751, AT3G50800, AT3G50990, AT3G52210,
AT3G52470, AT3G54100, AT3G57880, AT3G59490, AT3G59500, AT3G60090, AT3G60340, AT3G60690, AT3G61010, AT4G00030, AT4G01030, AT4G01870, AT4G02360, AT4G08039, AT4G12840, AT4G12850, AT4G16140, AT4G16146, AT4G16970, AT4G17390, AT4G17410, AT4G17560, AT4G18255, AT4G18680, AT4G18810,
AT4G18950, AT4G21010, AT4G21020, AT4G21300, AT4G22730, AT4G27415, AT4G29090, AT4G29410, AT4G29420, AT4G32640, AT4G33890, AT4G35589, AT4G37850, AT4G39404, AT5G01170, AT5G01734, AT5G02220, AT5G02720, AT5G02730, AT5G02740, AT5G03995, AT5G05240, AT5G05965, AT5G05985, AT5G07730,
AT5G07810, AT5G10070, AT5G10080, AT5G11620, AT5G13400, AT5G14011, AT5G15265, AT5G15750, AT5G16140, AT5G16800, AT5G18190, AT5G18200, AT5G18320, AT5G19810, AT5G20670, AT5G21960, AT5G22580, AT5G24750, AT5G25790, AT5G26990, AT5G37070, AT5G38960, AT5G42957, AT5G42960, AT5G43870,
AT5G45630, AT5G47610, AT5G49610, AT5G51340, AT5G51812, AT5G52430, AT5G53010, AT5G53270, AT5G57123, AT5G57785, AT5G60000, AT5G60010, AT5G65300, AT5G65560, AT5G65920, AT5G66080, AT5G66090, ATAF2, ATGSTF13, ATLIG4, AtS40-3, BAT5, BEH1, BEH2, BGAL17,
BRH1, BTI3, CBL1, CBL9, CHL, CHX25, CKX5, CSLG1, CSLG2, CSLG3, CSP3, CYP707A3, CYP82F1, CYP84A4, CYP90D1, DES-1-LIKE, DFB, dNK, EDA6, EDM2, ELF5A-3, ENGase85A, ERF-1, ETFQO, FAF1,
FEI2, FEZ, FHL, G3Pp4, GATA12, GAUT3, GAUT7, GC5, GH9B8, GSTL3, GT72B1, HAC12, HCF106, HEMD, HRB1, HSP81-2, HTA8, IAA11, ITPK1, JKD, LBD10, LBD20, LBD31, LCD1, LEA14,
LigB, LPR1, MEE31, MFP1, MGP, MIPS1, MIR164c, MIR396b, MIR858a, MS1, MTP11, MYB56, MYB83, MYB85, MYC2, NAC102, NAD-ME2, NADK2, NAP1;4, NOXY2, OFP15, OFP4, OPT3, PAA1, PAB1,
PAH1, PAKRP1, PDV1, PEI1, PGLCT, PHS1, PIF7, PLAT3, PLP9, PLS, POP1, PRA1.A2, PUB25, PUB26, PUB29, PUMP1, PYL2, PYL5, RABA2b, RABA5E, RbcX1, RD26, RKD5, RLP29, RNEE/G,
RPA, RPL23AA, rps15ae, RPT1A, RRF, RTFL16, RVE8, SAG12, SAUR36, scpl16, SD3, SDH2-3, SDS, SIR, smB, SMO2-1, SMO2-2, SOS5, SQE3, SRF4, STE1, STZ, SWI1, SWN, SYP41,
SYP52, TAS3b, TFIIIA, TIM9, TOPP2, TOPP3, TOPP7, TOR1, TOZ, TPPI, TPR15, TRFL5, TSB2, U3B, U49.1, UGT73B4, UGT73B5, UGT75B1, UGT75B2, UVI4-LIKE, VAT1, VIM1, VIM5, WOX4, WRKY47,
XTH24, YSL7

Regulon: BZR1 binding targets
Family: BZR
Product: Brassinosteroid signaling positive regulator (BZR1) family protein
GEO sample: GSM1925160
